Compounds and their targets, Probes & Drugs
Organism: Homo sapiens

PD190323: SCN9A (biochemical pActivity 6.3; cellular pActivity 6.3); SCN5A (biochemical pActivity 5.2; cellular pActivity 5.2); KCNH2 (cellular pActivity 4.8)
PD190779: SCN9A (biochemical pActivity 6.4)
PD191187: SCN9A (biochemical pActivity 6.4)
PD191410: SCN9A (biochemical pActivity 6.4)
PD191770: SCN9A (biochemical pActivity 6.4)
PD190924: SCN9A (biochemical pActivity 6.41)
PD191186: SCN9A (biochemical pActivity 6.41)
PD191302: SCN9A (biochemical pActivity 6.41)
PD189868: SCN9A (biochemical pActivity 6.41; cellular pActivity 6.41)
PD192369: SCN9A (biochemical pActivity 6.41; cellular pActivity 6.41)
PD189440: SCN9A (biochemical pActivity 6.42)
PD190666: SCN9A (biochemical pActivity 6.42)
PD190777: SCN9A (biochemical pActivity 6.42)
PD190778: SCN9A (biochemical pActivity 6.42)
PD191893: SCN9A (biochemical pActivity 6.42); SCN5A (biochemical pActivity 5.92); SCN1A (biochemical pActivity 6.17)
PD189876: SCN9A (biochemical pActivity 6.42; cellular pActivity 6.42)
PD191792: SCN9A (biochemical pActivity 6.42; cellular pActivity 6.42)
PD191968: SCN9A (biochemical pActivity 6.42; cellular pActivity 6.42)
PD192303: SCN9A (biochemical pActivity 6.42; cellular pActivity 6.42)
PD191704: SCN9A (biochemical pActivity 6.42; cellular pActivity 6.92)
PD189371: SCN9A (biochemical pActivity 6.43)
PD189410: SCN9A (biochemical pActivity 6.43)
PD189623: SCN9A (biochemical pActivity 6.43)
PD189689: SCN9A (biochemical pActivity 6.43)
PD189968: SCN9A (biochemical pActivity 6.43)
PD190665: SCN9A (biochemical pActivity 6.43)
PD190776: SCN9A (biochemical pActivity 6.43)
PD191185: SCN9A (biochemical pActivity 6.43)
PD189860: SCN9A (biochemical pActivity 6.43; cellular pActivity 6.43)
PD191722: SCN9A (biochemical pActivity 6.43; cellular pActivity 6.43)
PD189722: SCN9A (biochemical pActivity 6.43; cellular pActivity 6.43); SCN5A (biochemical pActivity 5.8; cellular pActivity 5.8); KCNH2 (cellular pActivity 5.07)
PD191063: SCN9A (biochemical pActivity 6.44)
PD191300: SCN9A (biochemical pActivity 6.44)
PD191301: SCN9A (biochemical pActivity 6.44)
Co 102862: SCN9A (biochemical pActivity 6.44); SCN4A (cellular pActivity 6.75)
PD191776: SCN9A (biochemical pActivity 6.44; cellular pActivity 6.44)
PD190181: SCN9A (biochemical pActivity 6.44; cellular pActivity 6.45)
PD190923: SCN9A (biochemical pActivity 6.46)
PD191183: SCN9A (biochemical pActivity 6.46)
PD191298: SCN9A (biochemical pActivity 6.46)
